regulation of cytokine production
Canis lupus familiaris, Gene Ontology annotations

Any process that modulates the frequency, rate, or extent of production of a cytokine.

Identifier: GO:0001817
Synonyms: regulation of cytokine anabolism; regulation of cytokine biosynthesis; regulation of cytokine formation; regulation of cytokine synthesis
Parent terms: is a regulation of gene expression; is a regulation of multicellular organismal process
Regulates: regulates cytokine production
Child terms with annotated genes: negative regulation of cytokine production (132); positive regulation of cytokine production (262); regulation of cytokine production involved in immune response (48); regulation of vascular endothelial growth factor production (21); regulation of type I interferon production (75); regulation of chemokine production (46); regulation of granulocyte macrophage colony-stimulating factor production (7); regulation of hepatocyte growth factor production (1); regulation of type II interferon production (46); regulation of interleukin-1 production (48); regulation of interleukin-10 production (25); regulation of interleukin-12 production (22); regulation of interleukin-13 production (7); regulation of interleukin-17 production (21); regulation of interleukin-18 production (1); regulation of interleukin-2 production (25); regulation of interleukin-23 production (6); regulation of interleukin-3 production (1); regulation of interleukin-4 production (13); regulation of interleukin-5 production (8); regulation of interleukin-6 production (73); regulation of interleukin-8 production (50); regulation of transforming growth factor beta production (12); regulation of granzyme B production (1); regulation of fibroblast growth factor production (2); regulation of cytokine production involved in inflammatory response (36); regulation of glial cell-derived neurotrophic factor production (2); regulation of macrophage colony-stimulating factor production (3); regulation of tumor necrosis factor superfamily cytokine production (76)
Aspect: biological process
Further genes annotated only to more specific terms: 368
Evidence codes: IBA biological aspect of ancestor; IEA electronic annotation

Genes annotated directly: involved in, IEA (24):
- ZNF789 (zinc finger protein 789)
- ZFP90 (ZFP90 zinc finger protein)
- STAT3 (signal transducer and activator of transcription 3)
- CASP8 (caspase 8)
- ZFP14 (ZFP14 zinc finger protein)
- LOC100684878 (zinc finger protein 426)
- ZNF391 (zinc finger protein 391)
- ZNF619 (zinc finger protein 619)
- PLAG1 (PLAG1 zinc finger)
- LOC102155336 (zinc finger protein 805)
- LOC102156679 (zinc finger protein 850-like)
- LTF (lactotransferrin)
- A0A8I3P5W8
- BTNL2 (butyrophilin like 2)
- CCN4 (cellular communication network factor 4)
- ZFPM1 (zinc finger protein, FOG family member 1)
- IL10 (interleukin 10)
- LRRC19 (leucine rich repeat containing 19)
- A0A8I3MJY7
- LITAF (lipopolysaccharide induced TNF factor)
- ZNF772 (zinc finger protein 772)
- PLAGL2 (PLAG1 like zinc finger 2)
- ZNF566 (zinc finger protein 566)
- TRAF3 (TNF receptor associated factor 3)

Genes annotated directly: involved in, IBA (21):
- BCL6B (BCL6B transcription repressor)
- ERMAP (erythroblast membrane associated protein)
- HIC2 (HIC ZBTB transcriptional repressor 2)
- LOC100684414 (zinc finger protein 780A-like)
- LOC119870876 (zinc finger protein 134-like)
- LOC484559 (zinc finger protein 568)
- PATZ1 (POZ/BTB and AT hook containing zinc finger 1)
- ZBTB12 (zinc finger and BTB domain containing 12)
- ZBTB14 (zinc finger and BTB domain containing 14)
- ZBTB20 (zinc finger and BTB domain containing 20)
- ZBTB25 (zinc finger and BTB domain containing 25)
- ZBTB32 (zinc finger and BTB domain containing 32)
- ZBTB37 (zinc finger and BTB domain containing 37)
- ZBTB6 (zinc finger and BTB domain containing 6)
- ZKSCAN7 (zinc finger with KRAB and SCAN domains 7)
- ZNF182 (zinc finger protein 182)
- ZNF333 (zinc finger protein 333)
- ZNF554 (zinc finger protein 554)
- ZNF572 (zinc finger protein 572)
- ZNF648 (zinc finger protein 648)
- ZNF674 (zinc finger protein 674)

Genes annotated directly: involved in, IBA; IEA (15):
- A0A8I3P6P0
- A0A8I3RZG6
- BTN1A1 (butyrophilin subfamily 1 member A1)
- BTN2A2
- BTNL9 (butyrophilin like 9)
- CD276 (CD276 molecule)
- ICOSLG (inducible T cell costimulator ligand)
- LITAFD (LITAF domain containing)
- LOC100856021 (butyrophilin subfamily 1 member A1)
- LOC482199 (butyrophilin-like protein 10)
- LOC482200 (butyrophilin-like protein 10)
- MOG (myelin oligodendrocyte glycoprotein)
- PLAGL1 (PLAG1 like zinc finger 1)
- VTCN1 (V-set domain containing T cell activation inhibitor 1)
- ZNF606 (zinc finger protein 606)
